oxaloacetate decarboxylase activity
Homo sapiens, Gene Ontology annotations

Catalysis of the reaction: H+ + oxaloacetate = CO2 + pyruvate.

Identifier: GO:0008948
Synonyms: oxalacetic acid decarboxylase activity; oxaloacetate carboxy-lyase (pyruvate-forming)
Parent terms: is a carboxy-lyase activity
Aspect: molecular function
Evidence codes: EXP inferred from experiment; IDA direct assay; IEA electronic annotation

Genes annotated directly (4):
- ME2 (malic enzyme 2): enables, EXP PMID:12121650; EXP PMID:1993674; IEA
- FAHD1 (FAH domain containing oxaloacetate decarboxylase 1): enables, IDA PMID:25575590; EXP PMID:30348641; IEA
- ME1 (malic enzyme 1): enables, IDA PMID:7757881; IEA
- ME3 (malic enzyme 3): enables, IEA

Complexes and other annotated entities (1):
- Hydride transfer complex: enables, IDA PMID:34547241
